Organism: Mus musculus
Source: Rat Genome Database disease ontology annotations
Evidence codes: IAGP association of genotype and phenotype; IMP mutant phenotype; ISO sequence orthology

Genes annotated directly (17):
- Agpat2 (1-acylglycerol-3-phosphate O-acyltransferase 2): ISO from ClinVar PMID:14557463 | susceptibility, ISO PMID:11967537
- Bscl2 (BSCL2 lipid droplet biogenesis associated, seipin): ISO PMID:11479539; ISO from CTD PMID:25462787
- Cavin1 (caveolae associated 1): ISO from ClinVar PMID:25741868
- Ccl2 (C-C motif chemokine ligand 2): ISO PMID:16697654
- Ephx1 (epoxide hydrolase 1, microsomal): ISO from ClinVar PMID:25741868
- Ercc1 (excision repair cross-complementing rodent repair deficiency, complementation group 1): IMP PMID:24011075
- Fbn1 (fibrillin 1): ISO from ClinVar PMID:21594993
- Insr (insulin receptor): IMP PMID:14722613
- Itpr1 (inositol 1,4,5-trisphosphate receptor 1): ISO from ClinVar PMID:10664581
- Kif5b (kinesin family member 5B): ISO from ClinVar
- Lmna (lamin A): ISO from ClinVar PMID:10587585; ISO PMID:12524233
- Mtx2 (metaxin 2): ISO from ClinVar
- Parp2 (poly (ADP-ribose) polymerase family, member 2): ISO from CTD PMID:21417348
- Pold1 (polymerase (DNA directed), delta 1, catalytic subunit): ISO from CTD PMID:23770608; ISO from ClinVar PMID:25741868
- Pparg (peroxisome proliferator activated receptor gamma): ISO from ClinVar PMID:10622252; ISO PMID:10622252
- Wrn (Werner syndrome RecQ like helicase): ISO from ClinVar PMID:16673358
- Zmpste24 (zinc metallopeptidase, STE24): IMP PMID:21828285; ISO from CTD PMID:12913070

Genes annotated directly: IAGP from MouseDO (4):
Lpin1, Mipep, Ebf1, Atp6v0d1

Further genes annotated to more specific terms (32):
Lipe, Psmg2, Akt2, Notch3, Psmb10, Cav1, Nbas, Adra2a, Trem2, Mmp1b, Pcyt1a, Plin1, Tyrobp, Mmp1a, Ccr2, Cidec, Plaat3, Adrb3, Adipoq, Cela2a, Psmb9, Lmnb2, Psma3, Mmp9, Il18,
Supt7l, Prim1, Actl6b, Psmb4, Psmb8, Pomp, Kcnj6

Disease: lipodystrophy
A connective tissue disease that is characterized by marked reduction, absence, and/or the redistribution of adipose tissue.
Identifier: DOID:811
Synonyms: lipodystrophies
Parent terms: is a lipid metabolism disorder; is a connective tissue disease; is a Metabolic Skin Diseases
Child terms with annotated genes: proteasome-associated autoinflammatory syndrome (7); complete generalized lipodystrophy (9); partial lipodystrophy (13); mandibuloacral dysplasia type A lipodystrophy (2); mandibuloacral dysplasia type B lipodystrophy (1); lipoatrophic diabetes mellitus (3); Mandibular Hypoplasia, Deafness, Progeroid Features, and Lipodystrophy Syndrome (1); PRIMORDIAL DWARFISM-IMMUNODEFICIENCY-LIPODYSTROPHY SYNDROME (1); Marfan Lipodystrophy Syndrome (1); Keppen-Lubinsky Syndrome (1); Progressive Encephalopathy, with or without Lipodystrophy (1); HIV-Associated Lipodystrophy Syndrome (7); Polycystic Lipomembranous Osteodysplasia with Sclerosing Leukoencephaly (2)
